Phenotype: Carcinoma
Organism: Homo sapiens
Source: Human Phenotype Ontology gene annotations
A malignant tumor arising from epithelial cells. Carcinomas that arise from glandular epithelium are called adenocarcinomas, those that arise from squamous epithelium are called squamous cell carcinomas, and those that arise from transitional epithelium are called transitional cell carcinomas (NCI Thesaurus).
Identifier: HP:0030731
Parent terms: is a Epithelial neoplasm

Genes with this phenotype in their diseases (7):
- CDKN1B (cyclin dependent kinase inhibitor 1B): multiple endocrine neoplasia type 4 (OMIM:610755)
- APC (APC regulator of Wnt signaling pathway): familial adenomatous polyposis 1 (OMIM:175100)
- POLE (DNA polymerase epsilon, catalytic subunit): colorectal cancer, susceptibility to, 12 (OMIM:615083)
- RSPO1 (R-spondin 1): palmoplantar keratoderma-XX sex reversal-predisposition to squamous cell carcinoma syndrome (OMIM:610644)
- PTEN (phosphatase and tensin homolog): Cowden syndrome 1 (OMIM:158350)
- NLRP1 (NLR family pyrin domain containing 1): corneal intraepithelial dyskeratosis-palmoplantar hyperkeratosis-laryngeal dyskeratosis syndrome (OMIM:615225)
- DKC1 (dyskerin pseudouridine synthase 1): dyskeratosis congenita, X-linked (OMIM:305000)
